Temtamy preaxial brachydactyly syndrome ORPHA:363417
Homo sapiens, Enrichr library Orphanet Augmented 2021

Set type: genes associated with a disease
Resource: http://www.orphadata.org/

Genes (101):
- MED1 (mediator complex subunit 1)
- ABCC1 (ATP binding cassette subfamily C member 1 (ABCC1 blood group))
- OSBPL8 (oxysterol binding protein like 8)
- USP32 (ubiquitin specific peptidase 32)
- PPP1R18 (protein phosphatase 1 regulatory subunit 18)
- ITPRIP (inositol 1,4,5-trisphosphate receptor interacting protein)
- NUP153 (nucleoporin 153)
- PTPN12 (protein tyrosine phosphatase non-receptor type 12)
- PPP1R15B (protein phosphatase 1 regulatory subunit 15B)
- NOTCH2 (notch receptor 2)
- TGFBR1 (transforming growth factor beta receptor 1)
- MEX3C (mex-3 RNA binding family member C)
- OXSR1 (oxidative stress responsive kinase 1)
- HYCC1 (hyccin PI4KA lipid kinase complex subunit 1)
- ADNP2 (ADNP homeobox 2)
- PTX3 (pentraxin 3)
- MCL1 (MCL1 apoptosis regulator, BCL2 family member)
- SIRT1 (sirtuin 1)
- ERI1 (exoribonuclease 1)
- BRCA2 (BRCA2 DNA repair associated)
- CHSY1 (chondroitin sulfate synthase 1)
- E2F3 (E2F transcription factor 3)
- RBPJ (recombination signal binding protein for immunoglobulin kappa J region)
- RBMS1P1 (RNA binding motif single stranded interacting protein 1 pseudogene 1)
- HIF1A (hypoxia inducible factor 1 subunit alpha)
- ZNF281 (zinc finger protein 281)
- NUFIP2 (nuclear FMR1 interacting protein 2)
- BCAT1 (branched chain amino acid transaminase 1)
- MTHFD2 (methylenetetrahydrofolate dehydrogenase (NADP+ dependent) 2, methenyltetrahydrofolate cyclohydrolase)
- IKBIP (IKBKB interacting protein)
- RECQL (RecQ like helicase)
- SP1 (Sp1 transcription factor)
- C18orf54 (chromosome 18 open reading frame 54)
- BNIP2 (BCL2 interacting protein 2)
- RNF169 (ring finger protein 169)
- CSGALNACT2 (chondroitin sulfate N-acetylgalactosaminyltransferase 2)
- DDX21 (DExD-box helicase 21)
- AGFG1 (ArfGAP with FG repeats 1)
- SEC24D (SEC24 homolog D, COPII component)
- ARSB (arylsulfatase B)
- CHD1 (chromodomain helicase DNA binding protein 1)
- SEC24A (SEC24 homolog A, COPII component)
- SOCS4 (suppressor of cytokine signaling 4)
- FLNA (filamin A)
- TOPBP1 (DNA topoisomerase II binding protein 1)
- DENND5A (DENN domain containing 5A)
- XRN2 (5'-3' exoribonuclease 2)
- RIC1 (RIC1 partner of RAB6A GEF complex)
- CBFB (core-binding factor subunit beta)
- TMX2P1 (thioredoxin related transmembrane protein 2 pseudogene 1)
- MASTL (microtubule associated serine/threonine kinase like)
- GNB4 (G protein subunit beta 4)
- ITGA5 (integrin subunit alpha 5)
- PKD2 (polycystin 2, transient receptor potential cation channel)
- AP4E1 (adaptor related protein complex 4 subunit epsilon 1)
- HK2 (hexokinase 2)
- SENP1 (SUMO specific peptidase 1)
- FBN2 (fibrillin 2)
- RCC2 (regulator of chromosome condensation 2)
- BAZ1A (bromodomain adjacent to zinc finger domain 1A)
- GNA13 (G protein subunit alpha 13)
- LOXL3 (lysyl oxidase like 3)
- MCMBP (minichromosome maintenance complex binding protein)
- BRWD3 (bromodomain and WD repeat domain containing 3)
- REST (RE1 silencing transcription factor)
- CHST11 (carbohydrate sulfotransferase 11)
- DPY19L3 (dpy-19 like C-mannosyltransferase 3)
- BACH1 (BTB domain and CNC homolog 1)
- FNDC3B (fibronectin type III domain containing 3B)
- ASAP1 (ArfGAP with SH3 domain, ankyrin repeat and PH domain 1)
- SLC71A2 (solute carrier family 71 member 2)
- TPM4 (tropomyosin 4)
- MED13L (mediator complex subunit 13L)
- ATP11C (ATPase phospholipid transporting 11C (ATP11C blood group))
- RP2 (RP2 activator of ARL3 GTPase)
- DNAJC13 (DnaJ heat shock protein family (Hsp40) member C13)
- APAF1 (apoptotic peptidase activating factor 1)
- CBL (Cbl proto-oncogene)
- PIKFYVE (phosphoinositide kinase, FYVE-type zinc finger containing)
- ZNF217 (zinc finger protein 217)
- HNRNPA1P49 (heterogeneous nuclear ribonucleoprotein A1 pseudogene 49)
- JARID2 (jumonji and AT-rich interaction domain containing 2)
- IQGAP1 (IQ motif containing GTPase activating protein 1)
- ADAM17 (ADAM metallopeptidase domain 17)
- PGM2 (phosphoglucomutase 2)
- NUP58 (nucleoporin 58)
- PCNX1 (pecanex 1)
- LATS2 (large tumor suppressor kinase 2)
- RCOR1 (REST corepressor 1)
- SACS (sacsin molecular chaperone)
- LMNB1 (lamin B1)
- CEP170 (centrosomal protein 170)
- NIN (ninein)
- UGGT1 (UDP-glucose glycoprotein glucosyltransferase 1)
- RAB8B (RAB8B, member RAS oncogene family)
- ACTR2 (actin related protein 2)
- IGF2R (insulin like growth factor 2 receptor)
- PRKD3 (protein kinase D3)
- ADAM10 (ADAM metallopeptidase domain 10)
- RYBP (RING1 and YY1 binding protein)
- ZBTB34 (zinc finger and BTB domain containing 34)
